Gene set: hsa-miR-454
Species: Homo sapiens
Database: Harmonizome dataset TargetScan Predicted Conserved microRNA Targets
Description: microRNA 454. microRNAs (miRNAs) are short (20-24 nt) non-coding RNAs that are involved in post-transcriptional regulation of gene expression in multicellular organisms by affecting both the stability and translation of mRNAs. miRNAs are transcribed by RNA polymerase II as part of capped and polyadenylated primary transcripts (pri-miRNAs) that can be either protein-coding or non-coding. The primary transcript is cleaved by the Drosha ribonuclease III enzyme to produce an approximately 70-nt stem-loop precursor miRNA (pre-miRNA), which is further cleaved by the cytoplasmic Dicer ribonuclease to generate the mature miRNA and antisense miRNA star (miRNA*) products. The mature miRNA is incorporated into a RNA-induced silencing complex (RISC), which recognizes target mRNAs through imperfect base pairing with the miRNA and most commonly results in translational inhibition or destabilization of the target mRNA. The RefSeq represents the predicted microRNA stem-loop. [provided by RefSeq, Sep 2009] (NCBI Entrez Gene Database, 768216)
Link: http://www.targetscan.org/cgi-bin/targetscan/vert_70/targetscan.cgi?mirg=hsa-miR-454
Set type: microRNA
Association: target gene-microRNA associations predicted using conserved miRNA seed sequences
Measurement: association by computational motif search

Genes (891):
MET, MBD2, FRZB, SLC6A6, RTCA, SLMAP, PAN3, LY75, MPHOSPH9, LGALSL, TSC1, DSEL, RAI2, ST18, RAB5A, PSAP, LCORL, MTMR10, SECISBP2L, SH3D19, IGSF3, PRKAA2, ADAM12, FOSL1, ENPP5,
UBE3B, SEL1L3, SLAIN1, MDM4, ACBD5, USP13, ADCY1, UNC13A, NPNT, ZIC5, SYBU, GAREM1, PURG, SERINC3, JARID2, PIP4P2, RBM17, RASA1, ZNF800, UBXN2B, ZNF711, CBFB, WNK1, CYP2U1, CLIP1,
SNX2, PTPRG, STK33, UBE2D2, TP53INP1, IRF1, HPRT1, SLC2A4RG, TOGARAM1, TMEM250, CLCN5, ULK2, PDIK1L, TET3, MMGT1, VPS13D, LCOR, STIM2, PPARG, ZNF3, LRRK2, PEX5L, ZNF609, PMEPA1, NSD3,
BTG1, FNBP1, KCNA4, EIF5A2, LCLAT1, NUP133, RUNX3, ESCO2, TSHZ1, CDV3, RPRD1A, FBXO9, EOGT, RRAGD, CALM2, OTUD3, GJA1, SMARCD2, ABCE1, DENND1A, CHST1, DYNLL2, JAKMIP1, NRBF2, TARDBP,
MAT2B, MIGA1, SBF2, PPP2R1B, ARHGEF4, CD69, FSTL5, ATXN1, TRIM2, SDR42E1, MB21D2, ST8SIA5, PRUNE2, DDX6, ACSL1, SPEN, LONRF1, WNT2B, HIVEP2, SNAP25, BMPR2, KMT2C, KLHL3, NABP1, USP28,
SPART, SLC39A10, TMEM170B, MIER1, TRIM37, SPHK2, TFCP2L1, IMPDH1, FOXF2, THOP1, NALF2, TRPC3, ZNF275, CYLD, EDA, CHMP3, ZBTB18, SPOPL, SKIDA1, PXDN, BPTF, SMOC2, RNF103-CHMP3, AGO4, ZCCHC14,
IGF1, FBXO48, CRACD, CCNY, NUDT10, ACVR1, NPAT, HBS1L, DNAJC16, TOM1L1, CSMD1, TGFBR2, ZFYVE9, ATG16L1, DOCK3, ABRAXAS2, MYBL1, CCDC126, BTBD3, ADARB2, RAPGEF4, ARID4B, ACSL4, WDFY3, HSPA8,
DPYSL2, EPHA10, MID1IP1, LDLRAD4, WDR20, RTN1, LRP8, PHF14, HS3ST5, LRP12, PGM2L1, CCT6A, PLEKHF2, ELK3, FAM43A, CAPRIN2, RELCH, SNX5, ZBTB40, RNF145, PHAF1, ANKIB1, MDFIC, ERP44, NR3C2,
BTBD7, CENPO, TRERF1, ITPRIPL2, TBC1D8, PHAX, PCDH15, FRMD6, FIBIN, RBM25, BAG5, CEP170, NCOA1, RNF216, INSIG1, UBAP2L, TMEM63B, MSMO1, SESTD1, FZD6, ABHD3, CAMSAP2, PCYOX1, STIMATE, ENPP6,
FAM107B, CHMP4B, PTPN14, ARAP2, FXR1, VGLL4, ARHGAP12, LRP2, ACVR1C, CDK2AP2, ZEB2, SOS2, CDADC1, KLHDC8A, THSD7A, LYSMD3, NIPA1, PTPN4, CASD1, NCKAP5, NME7, SLC25A32, MED12L, CAMTA1, KIF13A,
ITPR1, SASH1, ADGRB3, MBD4, ARHGAP1, DYNC1LI2, EREG, B4GALT5, HOXA3, NRP2, TENT5B, ZDHHC23, POU6F1, PAK6, ADAMTS18, USP48, AKAP1, MTMR6, HOXC8, MACIR, SAR1B, PLAA, APPL1, SLC44A1, SAMTOR,
PSD, CRISPLD1, TAF4B, SHC3, SLC24A3, FYCO1, ZPLD1, KLHL20, CHRM2, PPP6R2, PPP1R15B, SLC35D1, MTMR9, SPOCK1, ASXL2, SMCR8, CCDC6, ARFIP1, PIGA, NPTN, RFX7, ARL6IP1, PIKFYVE, JADE1, SMOC1,
EPC2, PHF3, ROBO2, NRP1, SNIP1, DENND4C, NPEPL1, TOM1L2, MAP3K20, FAM234A, CHST11, BRWD1, WNT1, UBFD1, PRICKLE2, HABP4, BTF3L4, DLL1, APCDD1, IER3IP1, WNT10A, PRKD3, NAP1L3, CEP55, HECA,
TBXAS1, DIP2A, AAK1, GDA, BCL2L11, BMP3, ACBD3, MECP2, ZNF217, DCP2, PIK3C2A, CHD5, NHLH2, SNAPIN, CPEB3, SULF1, FBXW11, EBF3, MFSD6, TNF, EGR3, SOX4, NOCT, TSC22D1, TNFRSF1B,
RACGAP1, RPA2, MEX3D, CHIC1, NCKIPSD, LDLR, LNPEP, SGTB, PHF20, QKI, E2F7, HBP1, SYT6, ARX, GMFB, LRRTM2, RAP2C, PLCL2, CLTC, LRIG1, RASD1, TFDP2, IKZF4, CLCN6, CYB5R4,
ALG13, ABCA1, TSPAN18, GMNC, NBEA, NEDD4L, UCP3, SOCS6, ST8SIA3, TP63, ZFYVE26, IL6ST, TES, CEP120, FAM222A, ZFPM2, PHF12, FBXO28, POU4F1, CCDC88A, PDGFRA, TMEM167B, PHACTR2, TGFA, VPS37A,
ATP6V1B2, LDAF1, CALB1, GRB10, MBNL1, INHBB, ESR1, STXBP5L, FAXC, PRKAA1, SLC25A44, NEXMIF, FASTK, SPATA2, SLC13A2, SLC12A5, PRKACB, NAA30, GPATCH8, SMAD5, SKP1, CSF1, POU3F2, CD2AP, NAA50,
RBM20, FERMT2, CNOT7, PLPBP, CIT, SRSF7, S1PR1, MAFB, RNF38, NRSN1, SIK1, CPEB1, BLCAP, WDR47, KIAA0319L, HOXD1, DCAF8, PELI1, RAB34, RNF180, ZNF148, EFR3A, ERBIN, CCDC71L, CXCL12,
NPTX1, CEBPE, NDEL1, RASGEF1A, EGLN3, EIF4E3, PTGES3, G3BP2, OSBPL6, COX7A2L, TAFA1, LRP4, UXS1, ENPP4, PCNX1, MAP4, MTCL1, CDS1, DLC1, GAP43, MLLT10, TENT2, MAPK10, TESK2, LRP1B,
MAST2, KIAA1191, FAM78A, TMOD1, ERBB3, NEUROD1, PCGF5, ING1, STX12, HES1, BAZ1A, ATP13A3, FZD3, TANC1, MAML3, PRR15, MAPK1, RPS6KA2, RMND5A, HOMER1, RBM33, VCPIP1, AKAP7, USP47, QSER1,
MIGA2, MYT1, NEURL1B, LDLRAD3, CHRNB2, WASL, MLLT6, STAT3, SFMBT1, MAP3K9, NEK9, UBE2D1, TAF4, RNF2, DEPDC1, MEOX2, DEDD, NEUROG1, NIPA2, KATNBL1, IGFBP5, NCOA3, ADAMTS19, TMEM50B, ZFP91,
CCSER2, KIAA1210, STC1, FBXO10, BMPR1B, KLF13, CMPK1, PPFIA2, YTHDF2, BIRC6, ZBTB7B, DLG5, PDE5A, CDKN1A, PI4KA, BAHD1, BHLHE41, MAP3K12, GPCPD1, SLC25A12, AGFG1, ATG14, LYSMD2, SETD7, TNRC6B,
COL6A3, VCF1, ATP1A2, ARHGAP24, ARHGEF26, GPT2, PXYLP1, CNIH1, KBTBD8, CSNK1G1, ERC1, KLF11, PRNP, ITGA11, PRR14L, SPIRE1, EXOC5, MED15, GGA1, RAB1A, SLC10A3, KDM2A, PITPNM2, AR, N4BP1,
MPPED2, GPBP1, DCUN1D4, USP8, USP6, GCC2, CAV2, LMTK2, TNRC6A, PIP4P1, TMEM9B, PIK3IP1, TOB2, MYB, ZFC3H1, EDN1, HECTD1, ITPKB, PCYT1B, NOL4, GOLT1B, EFNB2, MARK3, EPS15, TMCC1,
AKIRIN2, KIT, BBX, PTEN, HLF, SPRED1, TTYH3, USP33, ANKRD12, HOXB3, PDE7B, HEG1, SYNM, TBPL1, PPP6R1, TACC1, GRIK2, ZEB1, DCBLD2, TXNIP, EMX2, NHSL1, NAV2, E2F2, PNRC1,
KMT5B, SCARA3, DNAJC3, TIMP2, RALGAPA2, VGLL3, HECW2, NHS, REEP1, DENND10, WDR7, ARFGEF1, RALGPS1, CNOT6, PDK1, RASSF3, EPHB4, PTP4A1, LMLN, PPP1R9A, TBL1XR1, RO60, AFF3, TSPOAP1, RND2,
PTPRD, BHLHE40, PLLP, TGFBR1, GPR158, FNDC4, CNOT2, SMIM13, VAV2, KIAA1217, RBSN, WDR1, INO80, SYT10, PTPRM, TSPAN3, AGO1, LRCH1, HOXA5, TBC1D12, ADGRF5, TRIM3, PAX6, PRKAB1, ARL4A,
PFKFB3, PTGFRN, MYO1D, MAPRE1, OTX2, ROCK2, CREB5, MAPRE3, ZCCHC24, ZDHHC7, KCNH8, CLOCK, ATG2B, TSPYL2, JCAD, SRSF2, KLF3, RTKN, SLC24A2, DGKE, SOX21, TGFB2, SOCS5, ZFAND5, NDRG2,
TGOLN2, MAP7, HOOK3, VPS37B, STX6, ATG4D, SIPA1L2, FAM13A, ERBB4, ARRDC3, UBN2, SPTY2D1, ENAH, ATP11A, CCND3, CUL3, JMY, RAB5B, RIMBP2, SZRD1, RXFP2, ADCY2, ITPK1, ENDOD1, PANK3,
SOX5, MYO10, MTMR12, MAP3K14, STARD13, DIP2C, ZNF652, KCNK10, CTIF, CPEB4, MAGI1, GATAD2B, SUV39H1, COG5, ZMAT3, FUT9, LIMD2, STK4, DICER1, ZBTB4, SLC9A2, FMR1, SNPH, ANKRD52, ZNF282,
CREB1, STX7, USP32, RIMKLA, RALBP1, AGPAT3, ITGA4, CPEB2, GABRB2, EPB41L1, SHANK2, MOB3B, ZDHHC2, CNR1, RASAL1, SAMD8, FOXP1, SNX27, PIANP, MIB1, MYT1L, SLF2, ANKRD13C, SYNCRIP, SUB1,
SIX4, SCML4, RAB14, SP1, CDK19, ZC3H12C, ATP2B3, LRCH2, OCRL, GGA2, DLG2, TCF4, DNAL1, TNRC6C, ZNF784, LIN28A, ARHGEF12, ZNF704, VANGL1, NRARP, LPGAT1, PTPRJ, LARP4B, CHST15, RBFOX2,
MXD1, DNM2, VSIG10, MDGA2, SLC2A1, RUNX1T1, RNPEPL1, RAB9B, NFIA, SMAD4, PRR5L, MAP1B, FAM53B, COL19A1, RLIM, FAT3, USP46, MAP4K4, S1PR2, FAM20B, TMEM151B, BACH2, SCML2, ATP2B2, EPHA7,
PAFAH1B1, BRWD3, PXMP4, HCFC2, MLEC, DELE1, ZNRF3, UHMK1, PDE4D, NFIB, MAML1, ITGB8, SBNO1, ARID5B, MAF, CC2D1B, MBNL3, KLHL15, BCAT1, SH3PXD2A, ETNK1, RNF41, ZNF518A, TRPS1, KLHL28,
TPP1, KCNJ10, GRK3, MTF1, KMT2A, CANX, PTGR3, XPO4, KDM7A, CNOT6L, UBE2W, MIER3, ANKRD28, TNPO1, ATXN7L1, MAFG, RFT1, NUS1, TANC2, KCNN3, SCRT1, WNK3, ELL, SYT2, NACC2,
RASSF2, VAPA, CDC73, PPARGC1B, ZBTB44, ATRN, FMNL3, XIAP, SERBP1, TEX261, TAOK1, LRP6, TENM1, ARK2C, ARHGAP35, PPARGC1A
